Abnormal NK Cell Physiology MP:0010766
Mus musculus, Enrichr library MGI Mammalian Phenotype Level 4 2024

Set type: genes associated with a phenotype
Resource: http://www.informatics.jax.org/

Genes (52):
Atf2, Bloc1s6, Cd244a, Cd247, Cd96, Cebpg, Cx3cr1, Cxcr4, Elf4, Ets1, Fasl, Fas, Fcer1g, Flt3, Fyn, Gadd45g, Gfi1, Gzmb, Ifnar1, Ifng, Il12a, Il12b, Il12rb2, Il15ra, Il21r,
Irak4, Kctd9, Lcp2, Lgmn, Lrba, Lyst, Myd88, Myc, Npc2, Oca2, Plcg2, Ppp3cb, Prf1, Prkdc, Ptprc, S1pr5, Sh2d1a, Stat1, Stat4, Tap2, Tapbp, Tbx21, Ticam1, Tlr3, Tlr9,
Txnip, Xpa
